cochlea development
Bos taurus, Gene Ontology annotations

The progression of the cochlea over time from its formation to the mature structure. The cochlea is the snail-shaped portion of the inner ear that is responsible for the detection of sound.

Identifier: GO:0090102
Parent terms: is a animal gross anatomical part developmental process; part of inner ear development
Child terms with annotated genes: cochlea morphogenesis (7)
Aspect: biological process
Evidence codes: IEA electronic annotation

Genes annotated directly: involved in, IEA (9):
- KCNQ1 (potassium voltage-gated channel subfamily Q member 1)
- ADAM10 (ADAM metallopeptidase domain 10)
- TIFAB (TIFA inhibitor)
- NEUROG1 (neurogenin 1)
- MCM2 (minichromosome maintenance complex component 2)
- ATP2B2 (ATPase plasma membrane Ca2+ transporting 2)
- EPHA4 (EPH receptor A4)
- PAFAH1B1 (platelet activating factor acetylhydrolase 1b regulatory subunit 1)
- HOXA1 (homeobox A1)

Further genes annotated to more specific terms (4):
- TBX2 (T-box transcription factor 2)
- NECTIN1 (nectin cell adhesion molecule 1)
- MYO3B (myosin IIIB)
- NECTIN3 (nectin cell adhesion molecule 3)
